Organism: Mus musculus
Source: Gene Ontology annotations
Aspect: biological process
Evidence codes: IEA electronic annotation; IMP mutant phenotype; ISO sequence orthology

Genes annotated directly (2):
- Dbh (dopamine beta hydroxylase): acts upstream of or within, IMP PMID:9139828
- Mc3r (melanocortin 3 receptor): involved in, ISO; IEA

GO term: homoiothermy
Any homoeostatic process in which an organism maintains its internal body temperature at a relatively constant value. This is achieved by using metabolic processes to counteract fluctuations in the temperature of the environment.
Identifier: GO:0042309
Parent terms: is a temperature homeostasis
